Transcription factor: ZNF787 (zinc finger protein 787)
Species: Homo sapiens
Database: ChEA3 tissue library, osteoblast
Content: genes co-expressed with the factor in samples of this tissue

Co-expressed genes (300):
MPG, RPUSD1, PPP4C, CDC34, SLC39A3, UBE2M, RBM42, MRPL4, RPS6KB2, CLPP, MRPS34, TARBP2, PTGES2, RPL18, ABT1, RFXANK, SHARPIN, EIF3G, PGAM5, ADRM1, SPINDOC, GNB1L, DMAC2, NUBP2, STUB1,
ESS2, GFUS, UBE2J2, UQCRC1, ORAI1, PEX14, PHB2, UBTD1, COPE, SCO2, MVB12A, MAP2K2, PSMD8, BTBD6, POLR2E, MPST, PRPF31, GSTP1, PRMT1, MRPL10, PEX16, NSUN5, GIPC1, SLC25A6, CCND3,
HSPBP1, SSNA1, NOB1, YJU2, GRK6, DFFA, TIMM50, DDX49, RPL8, RABL6, PUF60, GRHPR, CIAO3, GTPBP6, TUFM, KCTD17, AGPAT2, NT5C, C19orf25, SSU72, PRELID1, TWF2, RRP1, METTL2A, DOHH,
H1-10, CPTP, THAP4, FADD, ASPSCR1, RPL28, GPS1, GTF2F1, REXO4, OAZ1, NLE1, EEF1D, OTUB1, GPANK1, TRUB2, MAP3K11, SLC25A1, FLAD1, MLST8, CYC1, ALYREF, PRDX2, GALK1, SART1, XAB2,
KXD1, ATP5F1D, TIMM13, PPP5C, RPL18A, BABAM1, DRG2, TRAF2, PSMC4, SIPA1, AEN, SAP30BP, IFRD2, SENP3, CORO1B, RITA1, RPS5, STX5, NELFA, GPATCH3, YDJC, CCDC137, RPS9, RBM38, MYG1,
ZNF414, COMMD5, ECSIT, RPL35, LRWD1, ABHD12, PPP1CA, MRPL2, VPS72, TRIR, NMRAL1, MRPL9, RACK1, RPL27, TMEM101, DDX39A, RPL13, HDAC1, GPSM3, MRPL43, C19orf48P, USP43, RNF25, RRP7A, PEX10,
NUDC, CLTA, DDX19A, SGTA, DNAJA3, LAMTOR1, XRCC1, FARSA, ZNF511, DUS3L, THAP3, NHERF1, NDUFAF3, EMC8, ASMTL, BOP1, CTB-50L17.10, TBL3, PHB1, ETV4, RNF126, NCBP2AS2, RCC1, CDT1, C8orf82,
WDR18, SLC25A11, GET3, ELP6, PLEK2, TRMT61A, NOC4L, NME2, NXT1, ANKRD54, MAF1, PLCXD1, BRMS1, TMEM53, TSEN34, WDR46, PRR19, GFER, MRPS12, RPLP2, RBM4, MRTO4, ZNF205, SZRD1, AAMP,
SNRPB, MRPL38, THAP7, PIN1, ACD, KLHDC3, KLF16, CCDC71, LGALS1, UROD, LSM4, MRPS16, BORCS8-MEF2B, RPL36, ST3GAL4, EXOSC5, TADA3, ECE2, CCDC124, AIP, TRMT112, SDHAF4, C1QBP, MRPS2, JAGN1,
PYM1, VPS25, MCAT, RALY, FBXL18, FASTKD4, AP1M1, GALE, TUBGCP2, RRP9, ADISSP, KIFC3, NTMT1, NDUFV1, TMEM11, CUEDC2, RPL14, UBA52, SMIM12, SHF, ALDH16A1, POLR2J4, MCRS1, TMEM203, RGS19,
RPS11, CARHSP1, RSL1D1, NABP2, PES1, MTG1, TOMM40, NUTF2, RPL10A, TIMM29, PIH1D1, C1orf35, RPL19, GTF3C5, IMP4, SNU13, TSFM, LRRC45, HMOX2, MAZ, TMEM222, AP2S1, RPS8, IL11, NAT14,
C12orf43, TEDC2, POP7, SDHAF1, GEMIN7, ZNF581, CCDC12, NCAPH2, UCK1, DHX30, NME4, NDUFS7, PDLIM4, THOP1, UBE2I, TACO1, STOML2, DDX54, TSSC4, FAAP20, NPW, CARD19, EIF3I, PPM1G, SLC50A1
